microRNA set: cell periphery
Species: Mus musculus
Database: miEAA, miRPathDB GO Cellular component mature

microRNAs (8):
- mmu-miR-1191b-3p
- mmu-miR-1224-5p
- mmu-miR-126a-5p
- mmu-miR-186-5p
- mmu-miR-1901
- mmu-miR-3058-5p
- mmu-miR-3074-1-3p
- mmu-miR-7650-3p
